ovarian serous carcinoma
Homo sapiens, Alliance of Genome Resources disease annotations

An ovarian carcinoma that has material basis in the lining of the ovary and produces a serum-like fluid.

Identifier: DOID:0050933
Synonyms: serous carcinoma of ovary
Parent terms: is a ovarian carcinoma
Evidence codes: IAGP association of genotype and phenotype; IEP expression pattern

Associated genes (7):
- ARHGEF10L (Rho guanine nucleotide exchange factor 10 like): implicated, IAGP PMID:29979793
- CCNG1 (cyclin G1): marker, IEP PMID:30565428
- EHF (ETS homologous factor): marker, IEP PMID:21855111
- MAP2K4 (mitogen-activated protein kinase kinase 4): implicated, IAGP PMID:16627982
- NCAM1 (neural cell adhesion molecule 1): marker, IEP PMID:25455994
- PTEN (phosphatase and tensin homolog): marker, IEP PMID:26166715
- WT1 (WT1 transcription factor): marker, IEP PMID:19856421
